# 19881313-Table1e

Organism: Homo sapiens
Source: Harmonizome dataset GeneSigDB Published Gene Signatures
Set type: PubMedID
Association: gene-PubMedID associations by PubMedID of publication reporting gene signature
Measurement: association by data aggregation

Genes (18):
RASA1 MARCKS RPS9 MAN2B1 RANGAP1 ADH6 GAPDH SLC6A8 SERPINF2 KDELR2 PYCR1 TUBA1C GNAI2 GOLGA3 RAB11B RAB28 NAP1L1 PITPNA

Study: PMID:19881313
Link: http://genesigdb.org/genesigdb/signaturedetail.jsp?signatureId=19881313-Table1e
